spinocerebellar ataxia 23
Rattus norvegicus, Rat Genome Database disease ontology annotations

An autosomal dominnant cerebellar ataxia that is characterized by slowly progressive ataxia, dysarthria, slow saccades and hyperreflexia, has material basis in mutation in the PDYN gene.

Identifier: DOID:0050973
Synonyms: PDYN-RELATED CONDITION; SCA23; spinocerebellar ataxia type 23
Parent terms: is a autosomal dominant cerebellar ataxia
Evidence codes: ISO sequence orthology

Genes annotated directly (1):
- Pdyn (prodynorphin): ISO from CTD; ISO from OMIM
